microRNA set: GGCAUCU
Species: Arabidopsis thaliana
Database: miEAA, miRBase Seed family mature

microRNAs (1):
ath-miR399c-5p
